Gene list: functional respiratory abnormality
Species: Homo sapiens
Database: Harmonizome dataset GWASdb SNP-Phenotype Associations
Description: This category describes not-primarily structural lesions. (Human Phenotype Ontology, HP_0002795)
Link: http://jjwanglab.org/gwasdb/gwasdb2/gwasdb2/go_trait/HP:0002795
Set type: phenotype
Association: gene-phenotype associations by manual GWAS curation
Measurement: genetic association by data aggregation from genome-wide association and other genetic association studies

Genes (222):
GSTCD, AGER, THSD4, HTR4, INTS12, MFAP2, RARB, CDC123, TNS1, ADGRG6, LRMDA, PTCH1, CCDC38, CFDP1, ADAM19, FAM13A, DNER, ZSCAN31, ARHGEF38, ARMC2, LRP1, LOC153910, MECOM, MMP15, PPT2,
TUSC3, ASB1, WWOX, DAAM2, CHRNA3, CASC15, MICB, ITGA1, PBX2, KYAT3, PADI3, PPP1R14C, MOG, ARHGEF17, ASTN2, NOTCH4, SVEP1, LY6G6D, SNRPN, TAF7, PCDH15, UACA, CHD7, FBXO38, PLXNA4,
RORA, COL1A2, VPS53, PITPNC1, ADARB1, SLC24A3, PGBD1, TRIM71, DEUP1, LOC100506354, RAB5B, RHBDD1, ANK1, SNTG1, ONECUT1, ZBTB20, NID2, CTNND2, CDH23, PDE9A, LRRC9, DDR1, ASXL3, GNGT1, PRKCE,
AGL, IL6R, TRIM27, GTF2H4, CSMD1, HERC5, KANK1, CNTLN, SYT10, CDK2, GSTO2, MSH5, SUOX, SNRPF, IKZF4, IRF2, TSHZ3, MYT1L, GNA14, HCN1, CLOCK, FBXO25, PML, PAX3, COL16A1,
ACOXL, ANKRD22, MTMR3, GALNT16, ZNF503-AS1, CARINH, LIPF, MYO1D, GABRB3, BNC2, STAMBPL1, DLG2, BAALC, MTHFD1L, PDE1C, SLC12A8, UTRN, ATXN7L1, YLPM1, TMOD1, KCNIP4, ZNF322, PREP, REEP1, CYFIP2,
LOC285819, CLEC19A, FLJ33534, DCDC2, FOCAD, NR2C1, NIPAL4, ST3GAL3, DDX39B, LOC644145, IL16, NTNG1, NANP, FKBP14, HK1, ARMC1, GRK5, CLIP3, PPFIA2, OTUD3, RAB38, BTN2A1, ANO2, VWF, SHISA9,
FOXN3, SLC66A3, TRPC7, DHX58, PRKCI, CIMIP5, UTP20, SYNE2, ADARB2, CBFA2T3, FMNL2, PLCXD2, SLC39A12, ADRB2, CHL1, TRPC3, MTNR1B, LMX1A, TMTC1, SESN1, SOX5, SMAD3, TBC1D1, AKAP13, FKBP5,
PPP3R1, AKNAD1, CCDC149, ANGPT1, PADI2, RIPOR2, PDE7B, NWD2, NUMB, TNFRSF13B, CDH13, SLC6A17, ANG, PRSS3, ASIC2, GRIK2, WNK2, YTHDC1, DNAH12, TMEM131L, SULF1, NMU, ABCC8, PAK5, USP47,
HS3ST2, ABLIM1, NDUFB7, MTMR6, PPP2CA, ATP9A, SIRAL2, SMC1B, ADCY9, C1orf21, PLXDC2, FHIP2A, PTPRT, ERICH1, RFC4, GREM2, STAT4, TMEM237, UBR3, LOC400794, HECW1, EIF3D
